Gene set: sphincter
Species: Homo sapiens
Database: Harmonizome dataset GeneRIF Biological Term Annotations
Set type: biological term
Association: gene-biological term associations from literature-supported statements describing functions of genes
Measurement: association by literature curation

Genes (15):
CCKBR, ABAT, CALR, ROCK2, SOX9, CCKAR, MLN, ATP2A2, GAST, CASQ1, GRM5, CNR2, RHOA, PLN, CNR1
